15860665-Table1
Mus musculus, Enrichr library GeneSigDB

Study: PMID:15860665
Set type: gene signatures transcribed from tables of published papers
Resource: https://pubmed.ncbi.nlm.nih.gov/22110038/

Genes (53):
2610528J11Rik, Adra2a, Alox12, Cracd, Cadm3, Casp4, Ccl9, Cd28, Ceacam2, Clec4g, Cnn2, Elavl2, Endod1, F10, Gata1, Gbp2, Gbp3, Gramd1c, Gsta2, Gstt1, Gvin1, Hbb-y, Hjv, Hsd3b1, Ifit1,
Lifr, Mcpt2, Mest, Mmp19, Mrtfa, Myl9, Nacc2, Npy, P2ry12, Plp1, Prrt4, Rasgrp2, Reln, Rpgrip1, Sardh, Serpini1, Sh3bgrl2, Slamf1, Snca, Spta1, Ssx2ip, Tent5c, Tmcc2, Tmem140, Tnfsf14,
Tspan2, Tubb3, Ube2o
